Organism: Mus musculus
Source: Enrichr library ESCAPE
Set type: gene sets from embryonic stem cell studies: binding targets, perturbation responses, interactions and screen hits
Resource: http://www.maayanlab.net/ESCAPE/

Genes (572):
1700030J22Rik, 1700088E04Rik, 1810055G02Rik, 2410137M14Rik, 2610528J11Rik, 6030443O07RIK, A2m, Aaas, Aars1, Acaa1a, Aco1, Ada, Adck1, Adh7, Adhfe1, Adipor2, Agfg1, Agtrap, AI428936, AK129128, AK162044, Aldh16a1, Alkbh5, Amacr, Anapc7,
Ankle2, Ankmy2, Ap3d1, Ap5b1, Apbb2, Apobec3, Apoe, Aprt, Arf6, Arhgap27, Arhgef12, Arl15, Arl6ip1, Arl6ip5, Armc10, Armc6, Arrdc2, Arsk, Art1, Asb16, Asf1b, Asns, Asxl1, Atf6, Atg10,
Atg14, Atg2a, Atp5f1a, Atp5pb, AU020772, AW049765, B4galnt4, Bbc3, BC019943, BC031781, BC049807, BC057022, BC057552, Bcl3, Bcl6, Bcl9l, Bmerb1, Brca2, Brf1, Btbd1, C1qtnf9, C1rl, C2cd2l, C79267, C86695,
C87436, Cabp7, Cacnb1, Calcoco2, Calm2, Camta1, Capns1, Cartpt, Cbx3, Ccdc150, Ccdc68, Ccna2, Ccnd1, Ccne1, Ccno, Cd38, Cd63, Cdc42ep4, Cdk19, Cdkn1a, Cep128, Cep95, Chmp2a, Chmp4c, Chrd,
Cic, Cish, Ckb, Cldn4, Clec12a, Clk2, Clybl, Cmas, Cmtm6, Cnp, Coa4, Cobl, Cog4, Coro1c, Coro7, Cox6c, Cpne1, Cpne3, Cpne8, Cripto, Crot, Crppa, Csf1, Cstad, Cstf3,
Scp2, Cttn, Cul3, Cxxc1, Cyb561, Cyb5r2, Cyp51, Cyp7b1, D630039A03Rik, Dalrd3, Dcp1a, Ddah1, Ddb1, Ddx3x, Ddx5, Ddx51, Ddx59, Dennd4b, Cit, Dido1, Dlc1, Dnaja3, Dnajb11, Dnajc6, Dnttip2,
Dpep3, Dxo, Eci2, Ednrb, Eef1e1, Eef2k, Eef2kmt, Efemp2, Eif1, Eif1a, Eif2ak2, Eif2b5, Eif5a, Elfn1, Elmod2, Elovl7, Emc10, Endog, Engase, Epha7, Ephb4, Ergic2, Esrp2, Esyt1, Erf,
Etv6, Eya1, Ezh2, Fabp3, Fah, Fasn, Fastk, Fbxl13, Fbxl6, Fbxo15, Fbxo36, Fbxw8, Fchsd2, Fermt2, Fhod3, Fignl1, Flot2, Fn1, Fos, Foxp4, Fyttd1, Galns, Gclc, Gcsh, Gfod2,
Gfpt2, Gid8, Gjb3, Gldc, Gls, Gm1070, Gmfg, Gnl1, Golga3, Gpcpd1, Gpr146, Grcc10, Gtf2a2, Gtpbp6, Gsr, Gzmc, H1f1, H2-T24, H2bc15, H2bc3, H3c1, H4c12, H6pd, Haus1, Hcfc1r1,
Hcn3, Helb, Hells, Herc2, Hes5, Hltf, Hmces, Hmgb2, Hnrnpa2b1, Hnrnpr, Hook2, Hoxb13, Hsd17b11, Hsd3b7, Hspa8, Icam1, Ier2, Ier3, Ier3ip1, Ifitm7, Ift22, Ikzf4, Il6st, Rif1, Ippk,
Irf1, Irf9, Itgb1, Jak3, Jkamp, Jrk, Junb, Katnb1, Kctd17, Kifc3, Klf9, Klhl24, Klk13, Kpna4, Kras, Krcc1, Lama1, Lama5, Large1, Ldhb, Lefty2, Leng1, Lgals12, Lin28a, Liph,
Lman1, LOC433479, LOC547127, LOC622404, Lpp, Lrp10, Lrrc2, Lrrc34, Lsm4, Ly6g6d, Ly6g6e, Map1s, Map3k1, Map3k14, Mapda, Mapk1ip1l, Mark4, Matcap2, Mbd3, Mcl1, Mdc1, Mdk, Med23, Mepce, Mex3a,
Mgat4c, Midn, Mitd1, Mllt6, Mms19, Morc1, Morn3, Morn5, Mospd3, Mpnd, Mrpl30, Mrpl51, Mrrf, Msx1, Mt1, Mt3, Mtmr12, Mybl2, Mybph, Mycn, Myd88, Nanog, Napg, Naprt, Ncapd2,
Nccrp1, Ndufa13, Ndufa8, Ndufaf3, Ndufs7, Necap2, Nf2, Nfat5, Nfkb1, Nfkbib, Nfu1, Nfxl1, Nipa2, Nipsnap3a, Nme1, Noc4l, Nod2, Myc, Nol3, Nolc1, Notum, Npas1, Nr1d1, Nr2f6, Nrtn, Nup153,
Nup88, Nup98, Nupr1, Nxt1, Odc1, Oplah, Orai1, Orc3, Orc4, Osbpl1a, P2rx4, Pabpc1, Pak6, Pakap, Paqr8, Parp16, Parp3, Pcdh18, Pcif1, Pcolce, Pde12, Pde9a, Pdk4, Pdss2, Pgap6,
Phactr4, Pih1d1, Pim1, Pipox, Pkm, Pknox1, Plaat5, Plekho2, Plscr1, Pnma2, Pnpla1, Pnpt1, Polr1f, Polr2f, Pou5f1, Ppme1, Ppp1cc, Ppp2r5b, Pprc1, Prdx1, Prmt8, Prodh, Prorsd1, Pros1, Psen2,
Psmb2, Psmd3, Tep1, Ptges3, Ptma, Ptpn6, Pura, Pwwp2b, Qtgal, Rab14, Rab3il1, Rab5a, Rapgef1, Rars2, Rbak, Rbm18, Rbmxl1, Relb, Rfc5, Riok2, Zfp36, Rnf185, Ropn1l, Rpain, Rpap1,
Rpl22, Rps10, Rps27a, Rps28, Rrn3, Rrp9, Rtn4, Samd4b, Sbk1, Sbno1, Scamp3, Scap, Scgb3a1, Sdhb, Sec63, Sema4b, Serpina3h, Serpine1, Sf3b3, Sfi1, Sh3bp1, Sigirr, Sirt2, Skap2, Slc15a1,
Slc16a6, Slc25a36, Slc25a4, Slc27a2, Slc41a1, Slc43a1, Slc6a7, Slc75a1, Slc9a2, Smad6, Smad7, Smap2, Smarca1, Smg5, Smoc1, Sncg, Snta1, Sntb2, Sntg2, Socs2, Socs3, Sox2, Spata24, Spats1, Spc24,
Spdye4b, Spry2, Spsb1, Srrt, Ssbp4, St3gal3, Stag1, Stat3, Stk38, Stx16, Sugp2, Sulf2, Syn3, Taf1c, Tal1, Tbc1d15, Tbc1d4, Tcam1, Tcea3, Tcf4, Tedc2, Tfam, Tfg, Tha1, Thap1,
Thrap3, Tiparp, Tkfc, Tlnrd1, Tmbim1, Tmed9, Tmem106a, Tmem40, Tmem79, Tnip2, Tomm40l, Topors, Tpd52, Trap1, Trappc2l, Trappc5, Trh, Trim25, Trim6, Trim71, Trim72, Trip12, Tssk6, Ttk, Tubb5,
Tulp3, Tut1, Twf1, U2af1, U2surp, Uba3, Uba7, Ubc, Ube2l3, Ubr5, Ubtd1, Uck2, Unc13a, Upp1, Usp32, Uspl1, Vdac1, Vill, Vps28, Vps4a, Vti1a, Vwa5a, Wdr55, Wdr77, Wfdc2,
Whr1, Wrap53, Wsb2, Xpo1, Zbtb45, Zbtb8a, Zcwpw1, Zdhhc6, Zfat, Zfp13, Zfp219, Zfp280b, Zfp280d, Zfp42, Zfp446, Zfp459, Zfp518b, Zfp629, Zfp790, Zmpste24, Zscan10

Gene list: CHiP STAT3-18555785
Study: PMID:18555785
